Transport of Mature mRNA Derived from an Intronless Transcript
Homo sapiens, Harmonizome dataset Reactome Pathways

Link: http://www.reactome.org/PathwayBrowser/#/R-HSA-159231
Set type: pathway
Association: protein-pathway associations from curated pathways
Measurement: association by literature curation

Genes (35):
- AAAS (aladin WD repeat nucleoporin)
- ALYREF (Aly/REF export factor)
- CPSF1 (cleavage and polyadenylation specific factor 1)
- CPSF2 (cleavage and polyadenylation specific factor 2)
- CPSF3 (cleavage and polyadenylation specific factor 3)
- EIF4E (eukaryotic translation initiation factor 4E)
- NCBP1 (nuclear cap binding protein subunit 1)
- NCBP2 (nuclear cap binding protein subunit 2)
- NUP107 (nucleoporin 107)
- NUP133 (nucleoporin 133)
- NUP153 (nucleoporin 153)
- NUP155 (nucleoporin 155)
- NUP160 (nucleoporin 160)
- NUP188 (nucleoporin 188)
- NUP205 (nucleoporin 205)
- NUP210 (nucleoporin 210)
- NUP214 (nucleoporin 214)
- NUP35 (nucleoporin 35)
- NUP37 (nucleoporin 37)
- NUP42 (nucleoporin 42)
- NUP43 (nucleoporin 43)
- NUP50 (nucleoporin 50)
- NUP54 (nucleoporin 54)
- NUP58 (nucleoporin 58)
- NUP62 (nucleoporin 62)
- NUP85 (nucleoporin 85)
- NUP88 (nucleoporin 88)
- NUP93 (nucleoporin 93)
- NUP98 (nucleoporin 98 and 96 precursor)
- NXF1 (nuclear RNA export factor 1)
- POM121 (POM121 transmembrane nucleoporin)
- RAE1 (ribonucleic acid export 1)
- RANBP2 (RAN binding protein 2)
- SEH1L (SEH1 like nucleoporin)
- TPR (translocated promoter region, nuclear basket protein)
